Organism: Homo sapiens
Source: miEAA, miRPathDB GO Biological process mature

microRNAs (3):
hsa-miR-101-3p, hsa-miR-31-5p, hsa-miR-425-5p

microRNA set: negative regulation of guanyl-nucleotide exchange factor activity
